Set: PMC7753287 F2
Species: Homo sapiens
Database: Enrichr library PFOCR Pathways 2023
Study: PMC7753287
Set type: genes read from a pathway figure of a published paper
Resource: https://pfocr.wikipathways.org/

Genes (16):
BCL2L11 CSF1 CXCL10 EED EZH2 IFNAR1 IFNAR2 LSR RELA SUZ12 TLR2 TLR4 TLR7 TLR8 TNF TYK2
